Organism: Canis lupus familiaris
Source: Gene Ontology annotations
Aspect: biological process
Evidence codes: IBA biological aspect of ancestor

Genes annotated directly: involved in, IBA (15):
A0A8I3PX09, LOC609911, LOC100684709, A0A8I3S1C9, A0A8I3PQX3, A0A8I3NG07, A0A8I3N502, LDHB, A0A8I3Q8U0, A0A8I3NLM8, A0A8I3S5T9, A0A8I3RTH1, LDHC, LDHAL6B, LOC490690

GO term: pyruvate fermentation to lactate
The anaerobic chemical reactions and pathways resulting in the breakdown of pyruvate into D-lactate or L-lactate.
Identifier: GO:0019244
Synonyms: lactate anabolism from pyruvate; lactate biosynthetic process from pyruvate; lactate formation from pyruvate; lactate synthesis from pyruvate
Parent terms: is a lactate metabolic process; is a pyruvate fermentation
